Cell type: B cells, Osteoclast
Species: Mus musculus
Database: singleCellBase
Papers: Stepwise cell fate decision pathways during osteoclastogenesis at single-cell resolution
Tissue: Osteoclast

Markers, PMID 33288951 (4):
- Ighm (immunoglobulin heavy constant mu)
- Igkc (immunoglobulin kappa constant)
- Iglc1 (immunoglobulin lambda constant 1)
- Iglc3 (immunoglobulin lambda constant 3)
